RNF150
Homo sapiens, Harmonizome dataset Pathway Commons Protein-Protein Interactions

ring finger protein 150.  (NCBI Entrez Gene Database, 57484)

Link: http://www.ncbi.nlm.nih.gov/gene/57484
Set type: interacting protein
Association: protein-protein associations from low-throughput or high-throughput protein-protein interaction data
Measurement: association by data aggregation

Genes (11):
ELAVL1, UBE2D1, UBE2D2, UBE2D3, UBE2D4, UBE2E1, UBE2E3, UBE2L6, UBE2U, UBE2W, UBE2Z
